meniere disease
Homo sapiens, Harmonizome dataset GAD Gene-Disease Associations

A vestibular disease characterized by vertigo, low-pitched tinnitus and hearing loss. (Human Disease Ontology, DOID_9849)

Set type: disease
Association: gene-disease associations curated from genetic association studies
Measurement: genetic association by data aggregation from genome-wide association and other genetic association studies

Genes (10):
- AQP1 (aquaporin 1 (Colton blood group))
- AQP2 (aquaporin 2)
- AQP3 (aquaporin 3 (Gill blood group))
- AQP4 (aquaporin 4)
- CTLA4 (cytotoxic T-lymphocyte associated protein 4)
- HCFC1 (host cell factor C1)
- HLA-DRB1 (major histocompatibility complex, class II, DR beta 1)
- HSPA1A (heat shock protein family A (Hsp70) member 1A)
- PARP1 (poly(ADP-ribose) polymerase 1)
- PTPN22 (protein tyrosine phosphatase non-receptor type 22)
